Organism: Rattus norvegicus
Source: Rat Genome Database disease ontology annotations
Evidence codes: ISO sequence orthology

Genes annotated directly (1):
- Tsr2 (TSR2, ribosome maturation factor): ISO from OMIM; ISO from ClinVar PMID:24942156

Disease: Diamond-Blackfan anemia 14 with mandibulofacial dysostosis
A Diamond-Blackfan anemia characterized by Diamond-Blackfan anemia, bilateral microtia, and cleft palate that has material basis in hemizygous mutation in the TSR2 gene on chromosome Xp11.22.
Identifier: DOID:0111897
Synonyms: DBA14; TSR2-RELATED CONDITION
Parent terms: is a X-linked recessive disease; is a Diamond-Blackfan anemia; is a Mandibulofacial Dysostosis
